neutrophil activation involved in immune response
Rattus norvegicus, Gene Ontology annotations

The change in morphology and behavior of a neutrophil resulting from exposure to a cytokine, chemokine, cellular ligand, or soluble factor, leading to the initiation or perpetuation of an immune response.

Identifier: GO:0002283
Parent terms: is a myeloid cell activation involved in immune response; is a neutrophil activation
Child terms with annotated genes: neutrophil degranulation (6)
Aspect: biological process
Evidence codes: IBA biological aspect of ancestor; IEA electronic annotation; ISO sequence orthology; ISS sequence or structural similarity

Genes annotated directly (8):
- Scnn1b (sodium channel epithelial 1 subunit beta): acts upstream of or within, ISO
- Myd88 (MYD88, innate immune signal transduction adaptor): acts upstream of or within, ISO
- Tyrobp (transmembrane immune signaling adaptor Tyrobp): involved in, IBA; ISO
- Dnase1 (deoxyribonuclease 1): involved in, ISO; ISS PMID:29191910
- Gkn2 (gastrokine 2): acts upstream of or within, ISO
- Fcer1g (Fc epsilon receptor Ig): involved in, ISO
- Dnase1l3 (deoxyribonuclease 1L3): involved in, IEA; ISO; ISS PMID:29191910
- Syk (spleen associated tyrosine kinase): involved in, ISS; IBA; ISO

Further genes annotated to more specific terms (6):
- Anxa3 (annexin A3)
- Myo1f (myosin IF)
- Stx11 (syntaxin 11)
- Stxbp2 (syntaxin binding protein 2)
- Stxbp3 (syntaxin binding protein 3)
- Vamp7 (vesicle-associated membrane protein 7)
